Organism: Homo sapiens
Source: Rat Genome Database disease ontology annotations
Evidence codes: IAGP association of genotype and phenotype; IEP expression pattern; ISS sequence or structural similarity

Genes annotated directly (2):
- GRN (granulin precursor): IAGP from ClinVar; IAGP from OMIM; IAGP from ClinVar PMID:12459547; 38 more
- TARDBP (TAR DNA binding protein): ISS from MouseDO

Disease: frontotemporal dementia 2
A frontotemporal dementia characterized by variable phenotypic expression typically including social, behavioral, or language deterioration, rather than memory or motor deficits and the presence of TARDBP-positive inclusions that has material basis in mutation in the GRN gene on chromosome 17q21.31.
Identifier: DOID:0060672
Synonyms: frontotemporal dementia with TDP43 inclusions, GRN-related; frontotemporal lobar degeneration with ubiquitin positive inclusions; FTD2; FTD-GRN; FTD-PGRN; FTDU
Parent terms: is a autosomal dominant disease; is a autosomal recessive disease; is a frontotemporal dementia
